Compound: ROPINIROLE
Species: Homo sapiens
Database: Probes & Drugs

Targets (30):
- LMNA (lamin A/C): biochemical pActivity 4.45
- DRD5 (dopamine receptor D5): biochemical pActivity 7.0
- ADRA1D (adrenoceptor alpha 1D): antagonist
- HTR2B (5-hydroxytryptamine receptor 2B): biochemical pActivity 4.72; cellular pActivity 5.56
- CHRM1 (cholinergic receptor muscarinic 1): biochemical pActivity 4.8
- KDM4E (lysine demethylase 4E): biochemical pActivity 4.5
- ADRA2B (adrenoceptor alpha 2B): biochemical pActivity 5.16
- DRD3 (dopamine receptor D3): agonist; biochemical pActivity 7.72; cellular pActivity 7.86
- DRD1 (dopamine receptor D1): biochemical pActivity 4.49
- DRD4 (dopamine receptor D4): agonist; biochemical pActivity 8.11
- HRH1 (histamine receptor H1): biochemical pActivity 4.86
- KCNH2 (potassium voltage-gated channel subfamily H member 2): biochemical pActivity 4.48
- OPRM1 (opioid receptor mu 1): biochemical pActivity 5.01
- HTR2A (5-hydroxytryptamine receptor 2A): cellular pActivity 5.14
- ADRA1B (adrenoceptor alpha 1B): antagonist
- HTR1A (5-hydroxytryptamine receptor 1A): biochemical pActivity 5.43
- ADRA2C (adrenoceptor alpha 2C): biochemical pActivity 5.92
- HRH3 (histamine receptor H3): biochemical pActivity 5.03
- CYP2D6 (cytochrome P450 family 2 subfamily D member 6 (gene/pseudogene)): biochemical pActivity 5.5
- HTR1D (5-hydroxytryptamine receptor 1D): biochemical pActivity 5.86
- OPRK1 (opioid receptor kappa 1): biochemical pActivity 6.46
- BLM (BLM RecQ like helicase): biochemical pActivity 4.25
- ADRA1A (adrenoceptor alpha 1A): cellular pActivity 5.16
- CHRM2 (cholinergic receptor muscarinic 2): biochemical pActivity 4.92; cellular pActivity 4.64
- DRD2 (dopamine receptor D2): agonist; biochemical pActivity 8.14; cellular pActivity 7.05
- ADRA2A (adrenoceptor alpha 2A): biochemical pActivity 4.92; cellular pActivity 4.92
- APEX1 (apurinic/apyrimidinic endodeoxyribonuclease 1): biochemical pActivity 4.35
- MAPK1 (mitogen-activated protein kinase 1): biochemical pActivity 4.4
- HTR7 (5-hydroxytryptamine receptor 7): biochemical pActivity 5.82
- CYP3A4 (cytochrome P450 family 3 subfamily A member 4): biochemical pActivity 6.5
